# NUDT19

Organism: Homo sapiens
Source: miEAA, miRTarBase mature

microRNAs (60):
hsa-miR-548as-3p hsa-miR-548z hsa-miR-30c-2-3p hsa-miR-490-3p hsa-miR-3689d hsa-miR-30b-3p hsa-miR-377-5p hsa-miR-7106-5p hsa-miR-6851-5p hsa-miR-3122 hsa-miR-6780a-5p hsa-miR-6771-3p hsa-miR-149-3p hsa-miR-7847-3p hsa-let-7b-5p hsa-miR-3192-5p hsa-miR-887-5p hsa-miR-4728-5p hsa-miR-3913-5p hsa-miR-5186 hsa-miR-6724-5p hsa-miR-665 hsa-miR-26a-5p hsa-miR-6086 hsa-miR-3148
hsa-miR-7851-3p hsa-miR-6499-3p hsa-miR-124-3p hsa-miR-9-5p hsa-miR-1228-3p hsa-miR-342-3p hsa-miR-1273h-5p hsa-miR-455-3p hsa-miR-6883-5p hsa-miR-6785-5p hsa-miR-26b-5p hsa-miR-4293 hsa-miR-6779-5p hsa-miR-6773-5p hsa-miR-6799-5p hsa-miR-6849-3p hsa-miR-548h-3p hsa-miR-30c-1-3p hsa-miR-4267 hsa-miR-6134 hsa-miR-548ac hsa-miR-450a-1-3p hsa-miR-6124 hsa-miR-3689c hsa-miR-6854-5p
hsa-miR-3689a-3p hsa-miR-548d-3p hsa-miR-6513-5p hsa-miR-6880-5p hsa-miR-6788-5p hsa-miR-3689b-3p hsa-miR-548bb-3p hsa-miR-7977 hsa-miR-6516-5p hsa-miR-4537
